Gene set: ionotropic glutamate receptor binding
Species: Homo sapiens
Database: Harmonizome dataset GO Molecular Function Annotations 2025
Description: Interacting selectively and non-covalently with an ionotropic glutamate receptor. Ionotropic glutamate receptors bind glutamate and exert an effect through the regulation of ion channels. (Gene Ontology, GO_0035255)
Link: http://amigo.geneontology.org/amigo/term/GO:0035255
Set type: molecular function
Association: gene-molecular function associations from curated gene annotations
Measurement: association by literature curation

Genes (15):
- NSF (N-ethylmaleimide sensitive factor, vesicle fusing ATPase)
- SQSTM1 (sequestosome 1)
- SHISA7 (shisa family member 7)
- MPP2 (MAGUK p55 scaffold protein 2)
- MPP3 (MAGUK p55 scaffold protein 3)
- NETO2 (neuropilin and tolloid like 2)
- LLGL1 (LLGL scribble cell polarity complex component 1)
- SHANK3 (SH3 and multiple ankyrin repeat domains 3)
- SHANK1 (SH3 and multiple ankyrin repeat domains 1)
- SHANK2 (SH3 and multiple ankyrin repeat domains 2)
- DLG1 (discs large MAGUK scaffold protein 1)
- GNAS (GNAS complex locus)
- SHISA6 (shisa family member 6)
- IGSF11 (immunoglobulin superfamily member 11)
- NETO1 (neuropilin and tolloid like 1)
